Organism: Homo sapiens
Source: Enrichr library PFOCR Pathways 2023
Set type: genes read from a pathway figure of a published paper
Resource: https://pfocr.wikipathways.org/

Genes (15):
- ARAF (A-Raf proto-oncogene, serine/threonine kinase)
- ATF1 (activating transcription factor 1)
- ATF1-PS
- BAD (BCL2 associated agonist of cell death)
- CRK (CRK proto-oncogene, adaptor protein)
- DOCK1 (dedicator of cytokinesis 1)
- ELK1 (ETS transcription factor ELK1)
- FYN (FYN proto-oncogene, Src family tyrosine kinase)
- GRB2 (growth factor receptor bound protein 2)
- MOS (MOS proto-oncogene, serine/threonine kinase)
- NFATC1 (nuclear factor of activated T cells 1)
- PXN (paxillin)
- SRC (SRC proto-oncogene, non-receptor tyrosine kinase)
- SRF (serum response factor)
- VRK2 (VRK serine/threonine kinase 2)

Set: PMC4535548 F12
Study: PMC4535548
